daf-12 (Nuclear hormone receptor HR3;Nuclear hormone receptor family member daf-12) (part 3 of 3)
Caenorhabditis elegans, TF2DNA, genes with a predicted binding site upstream

Predicted targets, continued:
F40G9.19, snx-1, K09E9.1, pgp-1, phb-2, gtf-2A2, sam-4, epg-3, tdo-2, nhr-196, W03G11.3, prp-8, T11F8.2, F07E5.9, psme-4, C45B11.8, fbxa-96, hrde-1, wago-4, F46B6.5, T16H12.3, str-260, fmil-1, col-34, ark-1,
toh-1, mus-101, Y71A12B.2, frpr-7, pigv-1, ppm-1.D, math-34, Y48A6B.10, gsp-2, gst-21, F57B1.5, sas-6, cacn-1, tmem-145, ZK930.6, F16G10.10, clec-21, C25H3.3, ZK682.7, T25D3.3, K08B4.7, sec-6, Y105C5A.1272, nath-10, B0280.7,
C41G6.12, clec-151, srx-104, eif-3.E, Y54E2A.8, imp-2, C17E7.4, rpl-31, F38E1.6, nse-1, B0432.11, fbxc-47, grd-15, btb-3, vab-10, ins-18, clec-76, flap-1, lurp-4, sup-1, F59E12.9, F22F1.3, ZK380.5, W05H9.3, panl-3,
R10E9.3, Y73F4A.1, acr-24, W09G12.6, smf-2, fipr-23, pqn-2, B0207.9, H25K10.1, dlat-1, tpp-2, nmr-2, cyn-5, F54C8.7, F49D11.2, E04D5.4, K08B12.1, dnbp-1, hop-1, dmd-10, tag-296, C04G2.10, erd-2.1, sdz-12, pin-2,
T10E9.6, clec-212, xpo-2, fhod-1, F39H12.1, npp-12, F20D6.9, cyc-1, ced-3, F15A8.1, W08A12.3, mdt-22, col-159, cutl-21, sep-1, hrg-14, lit-1, fbxa-95, F32D8.5, rmh-2, spe-4, Y113G7B.27, C56G2.5, Y43B11AL.1, Y22D7AR.2,
D1037.1, T20D4.13, Y37H2A.7, ccm-2, T03F7.5, mct-5, ZK1307.9, C01B7.5, gtnt-31, Y48C3A.20, ntl-3, dbd-12, Y24F12A.1, mes-6, mpz-4, gst-38, C44C1.6, glh-2, dmsr-4, C35D6.4, srh-282, srbc-37, srz-53, srd-12, Y57G7A.5,
Y113G7B.12, unc-97, otpl-6, K04G2.7, dph-7, F55F10.3, F22B5.10, svh-11, T24H10.4, ipla-7, pas-7, col-99, rpl-32, clc-33, fbxc-54, Y19D10B.1, srt-52, F46F3.3, B0001.7, F27E5.7, R04B5.1, dmsr-9, gob-1, unc-6, fbxa-2,
ivph-3, attf-4, nhr-274, fbxa-214, acp-5, igdb-1, W04A8.3, nac-1, F28D9.4, taf-10, C34C12.7, pes-8, npp-18, K02D10.8, ran-1, mlt-7, Y17G9B.2, ZK858.5, F18E9.8, Y105C5A.1268, slc-25A26, fbxc-50, ttr-45, drsh-1, C05A9.2,
K07B1.4, ucp-4, nmat-1, F09E5.11, C06C6.6, glb-34, T28A11.2, pabp-2, phka-1, F29G6.1, E01G4.6, Y55B1AR.2, C34C12.2, cyp-35A3, F33D4.4, Y59A8B.21, ugt-17, F46F5.8, Y57A10B.7, C56E6.9, C07A4.2, C28H8.8, nduf-2.2, F35F10.1, asp-5,
hsd-1, srh-76, let-716, T23F1.3, arrd-6, rpl-23A.1, hst-2, ptc-2, glit-1, sdz-21, Y37E11AM.3, pgp-11, str-155, rhy-1, ran-5, F46E10.3, srh-171, dhhc-7, lst-4, pqn-41, clec-69, nssp-78, F58H10.1, F32D8.7, F22B7.3,
C04E7.3, F14D2.7, K08H2.4, F53B6.7, F52E1.5, fln-2, T01H3.2, CC8.2, T09B9.5, cal-8, trak-1, C10A4.3, Y73B6BL.22, aman-1, sel-9, F48G7.12, col-114, C53B4.3, R02F11.10, VZK822L.2, ctsa-3.2, lin-49, fbxa-181, cah-6, xbx-3,
sro-1, R03E9.2, tceb-3, aptf-1, lin-54, mig-6, kin-29, F57B9.8, T26G10.9, fig-1, C03H5.9, R06A10.4, nuaf-3, Y73B6A.3, fut-3, T26E3.6, dhs-13, C50F4.4, nape-1, T22C1.6, prmt-4, fbxa-22, tmed-10, C56G2.15, Y47G6A.7,
mup-2, F39H12.3, nhr-165, csn-2, nhr-2, pat-2, nhr-62, skr-8, srx-77, K09H9.9, F20D6.2, elpc-4, F40G12.2, F13A2.1, sru-9, math-9, nssp-59, T22B7.7, snx-17, rgs-4, C04B4.2, F22E5.12, C35D10.17, vab-2, C34C12.6,
his-5, F14D7.8, cyp-33C11, F54F12.2, btb-4, pqn-13, ZC132.3, twk-5, gst-3, R07B7.10, K08E3.2, osta-1, skr-13, ZK822.9, B0310.2, T24D5.2, T08G3.13, F28E10.4, K03H6.4, gsa-1, F36F2.2, Y39C12A.9, tim-1, nhr-250, frm-10,
trx-4, gpx-4, pho-5, pod-1, tag-164, oac-10, sel-1, sorf-1, K07C5.13, swsn-7, Y50D4B.6, D1054.19, usp-3, tctn-1, asp-4, M151.2, ztf-26, F23C8.1, skr-17, trpp-8, rec-8, repo-1, M03B6.5, Y32H12A.6, affl-2,
osm-1, nxf-1, gmpr-1, ttr-11, puf-8, asps-1, C03G6.6, pcaf-1, Y49E10.25, spe-46, odr-4, hpo-9, nhr-249, nkcc-1, Y43F8B.19, eat-4, F43C1.7, fpn-1.1, zipt-7.2, lgc-31, K02E10.4, clec-128, fkh-9, ced-10, srh-234,
bcas-2, Y19D10A.11, dpf-3, sdz-11, C26C6.4, T05A7.6, plpp-1.1, lsy-13, ugt-15, ragc-1, clec-68, zipt-7.1, Y57A10C.10, ptb-1, sre-53, glb-15, abu-6, lpd-8, lst-5, mrck-1, C17H11.4, ZK813.6, srv-30, dagl-2, C07E3.4,
cks-1, nfi-1, slc-9B.2, math-11, R119.5, T09D3.9, chil-5, Y39E4B.13, fip-1, vit-4, str-205, str-43, cin-4, wdr-46, srg-29, C09B8.4, ent-6, fbxa-20, C30E1.4, F44F1.6, math-7, pghm-1, txdc-12.1, unc-68, hyls-1,
F15G9.5, C02F12.8, C30F2.2, dct-13, htip-2, T19A5.3, cyp-31A3, T04C12.11, lys-3, F44G4.3, gpx-3, lipl-2, scpr-1, Y54G2A.72, C30H6.9, alh-7, srx-62, C43F9.5, C32H11.4, F54F7.8, gcst-1, srg-47, ccep-97, C28F5.1, C15H7.4,
rpn-2, ins-29, F11E6.6, twk-26, taf-6.2, M199.134, nhr-80, F31F4.1, rer-1, C49F5.8, odr-3, F58D2.4, R02E12.4, pik-1, tmc-2, str-264, C04H5.7, col-77, ttr-51, ZC317.2, M01G5.1, dop-2, T01G5.8, W09B7.3, C06E4.4,
acs-13, C50B6.7, Y46H3D.1, fkb-6, srab-18, B0564.9, srh-50, mfsd-8.1, math-1, oac-24, ugt-5, C25H3.14, tep-1, dhs-3, cpx-1, pqn-88, Y61A9LA.1, sel-15, pph-4.1, F45G2.8, Y51H4A.23, C25F9.10, F11D11.4, C03A3.2, C49A9.1,
gyg-2, acr-14, nas-10, vacl-14, ZK813.4, acdh-3, tmbi-4, nhr-178, syx-16, fbxc-45, T02H6.9, F13E9.11, srx-31, T01C4.8, pbs-4, pals-18, srz-61, lgc-41, Y45G12C.6, oma-1, hsp-90, Y50E8A.5, cutl-26, C25A11.1, C49F5.5,
F40E3.7, gap-2, fbxb-24, C53A3.3, ZK355.8, Y116F11A.6, eps-8, T28D9.11, C32D5.11, rig-6, srg-3, F21E9.2, R06A10.3, fbxb-57, Y73F8A.23, C49F5.3, F15G9.2, nhr-157, fbxc-38, strl-1, F35E2.5, hsd-3, srlf-27, git-1, K12D12.4,
kvs-5, Y45G5AM.9, inx-14, slc-25A42, 21ur-12313, cut-5, ZC487.1, nlp-39, kin-19, ZK1058.3, zhit-3, F16B12.5, Y106G6D.3, dlc-3, Y105E8B.7, F41B5.1, manf-1, nhr-199, tat-2, C12D12.4, mtm-6, T23G7.2, unc-78, F27D4.6, tomm-20,
C47E12.11, F07A11.5, F47B8.5, cox-10, T04B8.5, rrp-1, R12A1.3, F58G11.4, C25A11.10, W03F9.1, maea-1, K09E3.7, mdt-21, C49A9.10, F57B7.2, mdl-1, lgc-5, R01E6.7, T22B7.4, syg-1, alkb-7, F48B9.8, madf-4, set-33, nhr-183,
cTel3X.1, srh-180, tag-243, cnep-1, nlp-2, nop-1, cogc-4, dars-1, col-179, sox-4, dhhc-12, Y51H7C.3, clec-52, ceh-93, tmem-24, F26D2.3, F11G11.4, C49H3.4, usp-50, R04A9.9, col-151, F22G12.8, F55C10.5, F10A3.11, H04D03.2,
B0379.7, end-3, unc-71, K08E7.5, nuo-1, semo-1, dmsr-12, C31C9.7, tbcd-1, F26A1.14, clec-90, fbxa-215, clec-202, F28F8.7, uncp-18, cox-7C, R09A8.1, F10D7.5, Y71G12B.31, sptf-2, Y50D4A.4, htt-1, F42F12.4, fbxa-137, rpl-12,
C30G4.4, Y106G6D.4, nspb-2, K01A6.8, acs-17, che-11, F25H5.7, mrps-18C, ppk-3, str-245, mob-4, gad-2, nhr-20, srw-61, usp-39, aka-1, lgc-26, osm-10, T03D3.5, nep-26, Y116A8B.1, F31E3.2, F16H6.3, F43G6.4, cup-16,
ift-74, R07E5.4, sng-1, R01H2.7, C29F5.5, F54E4.2, grl-10, F54G2.1, fbxb-39, Y51H7C.12, F53G2.8, lact-2, math-42, rike-1, F58F9.9, psf-2, C08E8.4, mtx-2, C05D11.5, F01G12.18, mrps-34, fbxb-64, srw-117, T05H4.11, his-13,
F16H6.6, twk-8, Y67D8C.1, unc-70, lrr-1, nhr-201, flp-6, K01C8.2, W03F8.6, T03D8.6, R12C12.7, F46F2.3, pch-2, nse-4, itsn-1, ears-2, immt-2, Y55B1BR.5, clp-2, F38B6.6, tnsl-1, ech-1.2, Y102E9.6, kynu-1, F55D12.1,
F19B2.7, srz-103, Y51F10.4, ZK673.11, nmy-2, T23G11.11, Y119C1B.1, F59E11.6, rcat-1, unc-49, T07F8.4, Y45F10D.7, pssy-1, T18D3.1, F21C10.3, lin-40, F26B1.8, ZK1320.3, F41E6.15, gpa-7, vha-16, pssy-2, Y71H2AM.25, C08G5.3, E01G4.3,
clec-4, parp-2, Y18H1A.9, clec-238, mct-2, sdc-1, tbc-19, vps-39, Y108G3AL.2, ZK897.10, F49F1.7, anc-1, nhr-139, fbxa-94, Y67H2A.2, C45G9.2, K11H12.1, ZK637.4, acr-2, W04G3.11, Y43F8C.3, F42C5.5, K09B11.5, ppk-1, myrf-2,
C52A11.5, ZK673.5, cogc-6, math-33, fbxc-30, T27A1.3, Y48D7A.1, cki-1, ctr-9, cap-1, F40A3.7, eri-5, srw-132, madd-2, F23F1.5, K07A12.5, C10A4.2, str-145, col-116, cdd-1, oac-53, glb-21, fbxc-39, ZC412.3, K07A1.1,
nol-14, fkh-2, B0507.9, F49E10.2, smg-1, gtbp-1, hlh-6, F13E9.19, klp-16, Y43D4A.6, T05C12.11, tftc-5, enri-1, srd-31, C17E7.12, nlp-47, ifet-1, rgs-2, C42C1.6, zip-6, K08E7.4, nlr-1, Y47H9C.1, col-180, srh-38,
Y51H4A.8, Y71F9B.13, K09E4.1, Y52B11A.19, pals-17, lips-2, B0001.8, abu-1, R07B7.8, C50E3.5, C16D6.1, ugt-46, grl-14, W09D10.4, F44D12.19, F10G7.9, znf-236, epn-1, F17C8.9, T24C12.1, C06A5.8, fbxa-12, srz-83, rde-3, dhs-8,
srh-244, T16H12.2, F16G10.2, VM106R.1, mans-1, nlf-1, Y43F8C.11, Y39B6A.32, sgn-1, smn-1, mdt-17, C05B5.16, srh-212, F18E9.4, str-180, klp-12, F43E2.6, npp-6, ZK688.5, atg-2, C01A2.4, C34B4.3, psd-1, tmem-138, srx-34,
ins-4, F13C5.1, snr-3, fipr-8, lmp-1, tbx-8, mrpl-17, nucb-1, W02D9.7, srx-21, haf-4, 21ur-2108, R12E2.11, spig-11, famh-136, cdc-37, C50B8.4, klf-3, lgc-33, nuaf-6, 21ur-12337, ceh-81, cuti-1, Y34D9A.7, npr-5,
C09G12.17, F11A10.6, col-173, C14B1.2, C14C10.2, syd-1, clec-71, F10G7.10, F08F1.3, C08F11.2, gpa-5, Y49A10A.2, C06A12.3, ZC373.2, rnf-145, sre-28, Y59E9AL.5, pqn-90, cdk-11.2, K04A8.3, C10A4.1, sly-1, ant-1.2, F56F11.4, pat-6,
srz-91, T10B5.4, W06G6.11, srt-5, Y116A8A.7, serp-1.1, tag-322, nhr-135, C25E10.11, B0034.1, F44E7.4, sqv-8, F40F8.3, M02D8.7, B0034.4, F23F1.4, srw-101, B0495.5, K02F6.5, fbxa-219, spe-5, icpp-55, ddn-3, rgl-1, rps-7,
W03F9.9, ZK1055.7, plp-2, F25E5.16, snt-5, msp-74, gln-6, cdc-14, C16A11.10, ttr-37, T05B9.1, C16C8.12, spr-2, C27D9.1, F14H12.7, C18H7.14, icap-1, rab-5, nep-16, Y66D12A.8, srv-26, C44C10.3, M04C3.5, nssp-22, F27E5.3,
lido-1, F14H12.8, C49A9.6, gmap-2, rbm-3.2, sma-5, row-1, bath-45, flcn-1, bus-12, spat-1, cpg-23, clec-234, ZK154.5, R01B10.3, ZK546.5, oac-35, nhr-161, T08B6.9, Y38H8A.12, irld-31, clec-118, tbb-1, clec-223, F27B3.7,
C54G6.3, F13A2.2, H31G24.3, C36B1.6, srsx-40, sru-42, Y82E9BR.8, chtb-1, C36C9.6, R08A2.1, ZK1321.4, C13A10.1, F55D1.1, C06E4.6, C29F5.1, prx-1, sedl-1, unc-94, srd-61, T13C2.2, egc-3, str-97, F22F4.5, abts-2, brap-2,
cpb-2, C30E1.7, R07E5.7, idpb-3, pck-2, coel-1, fbxc-26, uaf-2, T25B9.3, sulp-8, cpna-5, nhr-143, C04E12.2, srr-3, C49G7.7, F36A4.11, srg-31, lim-9, R10E8.5, cif-1, Y47G6A.21, F28B3.6, irld-9, gtf-2F1, ZK783.7,
Y57G11C.1142, pgp-5, ceh-21, alg-3, unc-14, M04F3.5, K03D7.8, F58G1.7, ZC412.10, cdt-1, ent-2, acs-7, vpr-1, Y47G6A.19, F21E9.6, C55B7.11, T09B9.1, asp-7, ugt-47, Y56A3A.2, F46F5.14, C25A1.15, prk-2, Y77E11A.7, nud-2,
F27D4.7, R03C1.1, C16C10.13, unc-96, T08G2.2, kel-3, fbxa-42, F45D11.15, B0261.5, ZK84.1, nspa-10, ugt-63, bus-10, ubh-1, erh-2, F36A4.1, F37C12.18, C18F10.2, W01A11.7, str-28, ger-1, F35A5.8, gst-11, col-148, cutl-20,
F36D1.8, gsox-1, glc-1, scc-3, rpl-11.2, F59A6.10, sox-3, skr-5, lid-1, ina-1, C04H5.1, rnp-3, W10G11.3, lonp-2, mcm-4, C10E2.4, dlg-1, glb-18, pqn-87, F56C9.8, ooc-3, F31D4.5, F49F1.11, srsx-14, btb-20,
unc-22, K09D9.9, B0416.7, F23D12.1, pix-1, nhr-88, Y53F4B.24, dsb-2, R09F10.8, T07E3.4, ZK742.6, C17B7.14, col-38, K06C4.7, fbxa-39, unc-4, F39D8.3, unc-132, F56A4.11, mksr-1, F14D2.14, F40G9.8, gas-1, col-19, snpn-1,
nssp-53, spd-5, F22E12.3, K03B8.8, mks-1, E02H4.4, Y48G1BM.7, Y76A2B.4, unc-89, C34F6.1, C32E8.9, Y50D4C.5, R144.10, srsx-6, rsu-1, col-62, tct-1, rnp-7, D1025.10, fbxa-78, F49C5.10, srx-45, Y59E9AR.7, F36H9.2, plpp-1.2,
Y37F4.5, apt-9, T22F3.2, uvs-1, C02B4.3, nurf-1, F23B12.1, nlp-29, gclm-1, ZC132.8, clp-1, C53C7.3, C13B9.2, hpo-6, zipt-9, degl-1, lev-8, AC8.3, F08F8.6, Y71F9B.2, C18B2.5, F57E7.4, mef-2, ugt-41, C01G10.15,
fahd-1, ocr-3, pck-3, ZC506.1, clec-246, cmk-1, T26G10.1, E02C12.8, C27D6.1, F13B12.1, W01A8.8, Y58A7A.2, F12E12.3, lin-29, chs-1, C50H2.7, oac-20, div-1, E02H1.6, spp-9, srh-22, F40F8.1, T22D1.5, prx-3, R08D7.7,
dlc-5, lron-7, K07G6.1, lam-3, mks-2, F47B10.9, asah-1, Y71F9AL.12, F13E9.16, F47F2.1, mxl-3, ddp-1, F26H9.5, C25G4.2, srh-246, R53.4, twk-12, byn-1, clp-10, flp-34, Y39A1A.24, F14F7.7, F19G12.1, nas-5, gbh-1,
rad-54.L, clc-5, cal-4, T24A6.16, D1025.11, kin-34, sst-20, gda-2, pct-1, F53C11.5, puf-9, Y87G2A.1, clp-6, rfip-1, chil-4, F16H6.5, des-2, R05G6.4, C15F1.5, rnp-4, dod-20, del-2, col-36, C16C8.10, F52C6.13,
Y54F10AR.2, ceh-1, icl-1, hsp-6, W08E12.2, lact-7, set-28, nphp-4, pcp-1, C06C3.3, neg-1, T09D3.3, K07E1.1, Y37D8A.19, ech-2, haf-3, F33E11.3, C53A5.9, odd-2, maf-1, tag-18, slc-17.8, ZK1025.3, msra-1, R07E5.17,
C14C6.3, srr-5, fbxb-33, nlp-58, srsx-26, Y48G10A.1, fbxb-59, ZK669.3, B0250.18, cest-2.1, F59B1.10, F35B3.7, irg-4, acs-19, ttll-15, C49C3.9, C06A5.10, frm-8, ddr-2, egl-23, rps-15, H12I13.3, nemp-1, Y42H9AR.5, T04C9.2,
cus-2, C01F1.6, Y47D7A.15, srh-40, nhr-7, sma-1, M163.1, C50F2.4, cisd-1, str-158, lgc-16, F56F10.2, C28A5.6, Y7A5A.8, mam-4, srj-24, F40F12.3, his-59, zipt-17, C53C11.1, fbxb-80, srh-301, F48C1.3, str-71, R04B3.2,
ubc-12, Y70C5A.2, R10F2.6, F58E2.3, W01C8.1, F53F10.1, mec-7, F10E7.2, pry-1, B0379.6, cex-1, mage-1, arf-5, sri-78, C29F9.12, hip-1, par-6, W08F4.12, sru-16, col-58, rnp-1, csk-1, srz-16, irld-53, gdi-1,
lgc-38, sri-9, his-56, T05F1.5, smg-5, clec-70, lgc-27, rbbp-5, ceh-44, rrsr-1, C14C6.7, C33C12.1, nhr-34, nas-33, sul-1, ugt-37, cku-80, C44H9.5, tth-1, F52G3.4, chil-15, btbd-10, gex-4, F37C4.5, melo-3,
F49E11.2, T04B8.1, nssp-41, gst-6, cpt-4, cmtr-1, cest-35.1, dbd-6, mig-15, srbc-40, F26F4.8, lido-18, hmit-1.1, bcl-11, sto-6, srx-89, F36D1.15, Y66D12A.13, hxk-2, hlh-27, F26D2.13, C10A4.9, C26E6.1, B0524.6, K12C11.7,
Y57A10A.24, sre-23, sut-6, nekl-2, T11F9.1, lido-17, F48C5.2, F25B3.4, prx-6, C16A3.2, tlk-1, R05D3.3, srh-129, nssp-68, Y65B4A.2, F56D2.8, spot-1, clec-112, his-10, him-4, T26C11.8, lips-17, bnc-1, C40A11.8, C02B10.6,
idpc-7, Y69A2AR.1, F16G10.15, C31B8.16, C14B1.7, T08G11.3, str-114, srw-56, F19C6.4, F58D5.9, F20D6.5, Y71H2AM.12, F19G12.2, ugt-52, srh-79, T05B9.2, srx-24, trpp-11, ept-1, F48A9.2, Y38F2AL.6, lbp-9, srj-18, Y69A2AR.24, F48E8.2,
T03F7.6, phat-5, C08F11.7, F59B1.2, otpl-3, tyr-2, cyp-33D3, rhgf-1, nrps-1, K12B6.9, W03G1.2, uggt-1, sur-2, rheb-1, kri-1, srh-80, C08H9.15, K11H3.5, str-247, C41G11.1, flp-16, hlh-8, cct-3, Y47D3B.12, W04A4.2,
dlgr-1, gpa-18, mrpl-35, srx-29, clec-58, F49B2.6, epc-1, hrpk-1, pinn-1, F35D11.4, clec-105, dsl-4, rpsa-1, nhr-173, F23F1.10, C17H1.2, lido-3, F57C2.5, Y48C3A.5, ZC239.14, T27F6.6, M01F1.9, hsp-70, unc-52, srv-22,
T24A6.17, vab-15, sri-50, scl-9, sre-21, ubc-17, tos-1, prom-1, ZK354.8, mex-3, C35D10.6, clec-42, msp-32, vars-1, his-34, C55C2.3, C18B12.4, F56H1.3, ZK1290.1, srx-13, tes-1, glo-4, Y111B2A.21, mec-4, T04B2.3,
rpia-1, srh-149, K09F6.10, T20D4.8, mdf-1, C54G4.4, ahr-1, srx-47, pgp-10, mms-19, ZK829.7, C16B8.2, nhj-1, cpna-3, sec-22, B0205.14, blos-7, duo-1, F01G10.6, F16H6.9, B0454.8, gale-1, pde-12, clec-166, bath-41,
T04G9.7, adt-1, clec-264, C27A7.5, srx-35, npr-38, T23E1.1, srz-104, ccep-290, Y47D3A.14, glct-6, W03H9.1, F09C6.11, clec-121, cdd-2, dlat-2, Y97E10AR.6, got-2.2, srz-31, pgph-2, R05F9.7, lpd-2, fbxa-15, spat-2, fbxa-174,
Y94H6A.5, F55G7.5, F53E10.5, Y59A8B.19, Y40H7A.9, srw-34, T28D6.5, C14C11.7, stg-2, aldo-2, F28B1.4, clec-153, C50C3.5, srbc-23, exc-6, frpr-8, ZK507.3, lgg-3, Y40B1B.7, F47B8.1, srab-12, wdr-5.1, nhr-193, tkt-1, mab-10,
adh-5, lin-25, unc-36, nhr-28, ssq-4, Y119C1A.1, T10B10.8, bra-2, let-504, T16A9.3, R07E3.4, egl-13, swt-7, cat-2, W04A8.9, nlp-10, dot-1.1, math-43, Y44E3A.1, F54B11.7, cror-2, ucr-1, dhs-7, C04E7.4, srbc-60,
C13B7.6, F59A7.11, cpx-2, clec-168, ceh-10, C18H7.13, F58A3.4, M60.6, pam-1, fbxa-23, W04G3.13, ZK1225.1, Y69A2AR.32, T04G9.6, grif-1, irld-7, nlp-57, ugt-36, ola-1, F41F3.3, Y105C5B.1, srr-8, knl-1, F40E3.5, wdr-5.2,
aha-1, C06E1.1, unc-7, fdgt-1, tlf-1, rab-19, mrpl-18, F49H6.5, best-22, F17E9.16, hpo-11, pycr-1, ssu-2, C53B7.6, nas-39, srw-24, C02B8.6, ace-2, pqn-15, wnk-1, cah-1, C38D9.2, tag-314, F07C4.6, E04F6.8,
siah-1, C54C6.7, C01B10.11, K02E11.11, F22G12.4, ZC84.6, C46H3.1, his-6, ZC21.6, C16C8.9, T09F5.12, grl-13, swan-1, crim-1, C15C7.4, lin-44, dab-1, mdt-28, spt-16, spp-5, nhr-107, mrt-1, C28A5.2, Y105C5B.15, ifd-2,
smap-1, gtnt-21, ceh-31, C14H10.3, ztf-15, mdt-15, Y43F8B.11, Y40B10A.9, B0041.5, dnj-1, lag-1, vab-1, mrp-3, C45H4.18, Y45G12C.1, C16C10.1, F58E2.2, W06F12.2, F13G3.10, fbxa-86, T12G3.6, fncm-1, F31E3.12, F29F11.20, pms-2,
F44G4.7, C01G6.4, spi-1, frm-7, cut-3, C30A5.4, K10C8.4, sra-28, cnx-1, nhx-1, meg-3, F31D4.2, col-72, K04G7.1, lbp-8, clr-1, H06I04.3, flp-4, F52D2.12, E03H4.11, Y17G7B.23, zyg-9, csp-1, sra-6, ZK930.4,
eef-1A.2, C54E10.11, str-93, wrt-8, skr-18, moe-3, F10D11.4, tmem-184, mis-12, erp-44.1, lips-16, C25F9.14, F53B1.9, F59B2.15, ZK829.9, T01C3.11, ZK809.5, F26D2.15, B0361.9, ess-2, otpl-5, crp-1, srv-8, F35C11.3, ciao-1,
cld-9, ceh-32, utp-20, F18H3.4, F40G12.10, clec-218, spe-43, C38C5.1, F14F3.4, ptr-4, F07H5.13, F43B10.1, T07D3.2, C34B4.4, nosr-1, R160.3, srz-62, gln-1, C33C12.4, gst-29, dbd-10, T02H6.10, sri-27, srg-2, ncs-4,
Y11D7A.10, ins-21, puf-12, hlh-1, pinn-4, mps-1, T26H5.8, arp-6, slrp-1, F26F12.3, cosa-1, slc-25A46, sri-29, ccdc-12, C32F10.8, T12B3.3, fbxc-28, W09G12.9, C16C8.16, fdr-1, irld-35, ftn-2, F21C10.9, gpa-9, F46A8.7,
msh-5, cmt-1, apm-3, C55A6.10, F52D1.2, wrt-5, srw-62, such-1, Y32B12A.4, pifk-1A, inx-19, 21ur-14945, srw-82, C02B10.4, sql-1, ncs-1, dbt-1, F46E10.18, rpl-7, nhr-283, elo-4, smk-1, F38E11.9, rgba-1, eif-2Balpha,
F41E7.6, ima-1, Y53C10A.10, pud-2.2, hmg-6, F54E2.5, T09B4.3, Y54E5A.8, F38B7.3, ZK1307.1, R05A10.7, C54G6.2, R10E8.6, ets-7, D1069.3, rme-4, obr-4, Y53F4B.62, F55H12.3, K10B3.5, R05G6.12, B0507.7, gda-1, tres-1, spe-9,
btb-1, F23C8.12, F12F6.1, swsn-2.2, tbx-11, C30F12.2, ZK1307.8, T08B6.1, C04E12.4, C04E6.4, pals-24, T11G6.5, F22E5.7, snrp-40.1, pqn-84, ada-2, fbxa-184, ppcd-1, pxl-1, C34F11.8, K10H10.9, col-171, srw-72, rpap-3, gvd-1,
gcy-1, tin-13, F36H5.12, C37E2.3, col-131, C06E4.3, lgc-44, C49C8.2, famk-1, fbxa-148, crt-1, phac-1, mat-1, K09A11.1, ndua-5, nep-15, cic-1, nhr-113, Y53G8AL.4, hst-6, Y48G1A.2, ZC204.14, scrm-2, fipr-17, col-91,
Y11D7A.19, C04A11.5, atg-7, moc-5, cox-17, hmp-1, C04F5.2, nhr-56, ZK643.7, F13A2.10, eif-2Bbeta, F49E12.10, Y71G12B.27, nhr-48, dyn-1, srx-125, clec-59, fbxa-17, unc-58, ctnb-1, Y51H4A.6, daf-1, lips-6, oxi-1, F55F1.2,
tsp-8, irld-64, cutl-6, ptr-22, sri-4, srj-1, F53F4.16, C32E12.1, clec-253, col-183, cya-1, C45H4.14, R03H10.1, hil-7, Y54F10BM.13, E_BE45912.2, K08C7.6, R09E12.9, tbx-33, T03E6.2, F01D5.3, glb-6, F42G8.8, dvc-1, F54D12.7,
iff-2, srh-118, W06B4.2, ngn-1, angl-1, mlck-1, K03H4.2, C09G1.4, citk-1, F38B6.3, nhr-121, R05D7.3, srbc-66, C05B5.4, gtnt-29, Y54E10BR.2, pbs-2, Y106G6D.1, Y70C5B.2, best-23, gst-8, cnc-8, dmd-3, K03A11.6, zen-4,
F37A8.1, fbxa-48, glna-1, ins-15, Y41C4A.8, mua-6, srj-14, ekl-6, twk-48, let-391, F41C6.6, vit-5, lys-4, R160.6, snb-7, hpo-40, tom-1, Y62H9A.9, clec-231, Y9C9A.17, C35E7.10, ifo-1, aakg-3, atg-9, patr-1,
appg-1, rpb-11, npr-40, C43F9.11, faah-6, unc-84, pptr-2, hsp-12.1, ari-1.1, spe-17, F31E8.5, fipr-3, sas-5, F28A10.5, kcnl-2, pnpt-1, srab-21, W10C8.6, C44E12.1, cyp-33C5, mdt-27, dre-1, arrd-28, ceh-49, C02G6.1,
E04A4.3, serp-1.2, Y39G10AL.1, str-7, abu-2, Y57A10A.8, Y50D4B.1, F37C4.4, aspm-1, C36C5.12, Y50E8A.2, nhr-47, ucr-2.2, pas-3, ugt-33, btf-1, mcp-1, egg-5, gphr-1, nlp-8, W04G5.3, M01G12.14, gfi-3, ceh-16, W02D7.11,
clec-77, B0228.1, K02B7.3, srbc-31, T06E6.10, rps-13, M163.9, C05D9.4, etfb-1, allo-1, unc-75, Y39A1A.22, clec-256, F19H6.6, col-44, sma-4, F19B10.1, T05A7.11, clec-170, wah-1, col-2, fbxa-222, C34D4.2, pbrm-1, srbc-49,
grl-25, idpc-3, ZK546.19, gpa-11, F49E11.8, sre-26, T20B3.14, Y54E10A.13, dip-2, nssp-24, C36C9.5, Y53G8AM.2, R05F9.9, mrps-25, tsr-2, tsen-54, str-233, T24A6.1, srh-173, E02D9.1, T09E11.12, dnj-14, ZK1290.13, lin-15A, ogdh-1,
clec-216, C09G9.3, Y37H2C.1, Y32B12B.2, M28.9, clec-33, his-48, fask-1, nmur-1, clec-72, ostf-4, sdz-7, 2L52.1, ZK616.1, Y46H3A.5, ZK666.14, acdh-13, his-43, T14B4.8, srrt-1, scrm-8, slc-17.1, ZK863.8, srb-8, lin-10,
F10D2.8, rabr-4, srh-236, F08A7.1, C14A4.6, T07F10.3, Y54E10BL.1, gly-9, C56G3.2, fbxb-67, F52E10.2, kqt-1, srt-45, col-138, neto-1, Y73B6A.2, rfl-1, C13A2.10, F08C6.5, nas-7, sre-16, wrt-6, nhr-38, srx-74, T11F9.14,
dct-14, dpsm-1, nhr-290, srx-7, nra-4, F19C7.8, pqe-1, ZK353.5, str-230, srxa-7, ZK563.7, R09D1.13, hlb-1, lgc-57, cbs-2, H10D18.6, fbxb-22, F14H8.8, sre-44, trap-2, nas-13, sre-9, srh-11, F59B1.8, spat-3,
gid-7, tasp-1, cror-1, clec-67, Y53G8AR.8, F47D2.11, W10D9.2, C54D10.4, abi-1, T07D4.5, nssp-18, cyp-32A1, Y54F10BM.12, ndub-3, F40F8.4, K01A2.9, Y47G6A.33, trip-4, ZK809.9, npr-3, aco-2, gmeb-1, F54C4.4, memb-1, clp-9,
ztf-16, sri-69, nhr-61, W08F4.5, oac-12, F47B7.2, sli-1, C15B12.2, nhr-212, R08C7.12, C05G5.1, Y94H6A.3, bus-1, npp-13, glh-1, F31E3.6, blos-4, pqn-51, ptp-5.2, srj-25, C14B1.3, ech-3, him-18
